Transcription factor: Stat1 (signal transducer and activator of transcription 1)
Organism: Mus musculus
Source: UniBind robust binding sites (part 2 of 5)
Method: ChIP-seq peaks with a well-placed motif match, within 1000 bases of a transcription start site; from most of the collection's experiments

Genes with a site, most supported first, continued:
Hps5 Mef2a Arrdc4 Blm ENSMUSG00000053360 Fchsd2 Gm45319 Itgam ENSMUSG00000108596 Slc25a22 Timm44 Tnfsf13b ENSMUSG00000109291 Gm45411 Cfap97 Sap30 Nat2 Gm45546 Mrpl34 Rbl2 Gm36670 Cfap20 Dhodh Rfwd3 Sipa1l2
Gm10715 Mir101c Casp1 Dcun1d5 Dync2h1 Smarca4 Prkcsh Odad3 Fli1 Rpusd4 Sir2l1 ENSMUSG00000111088 Ddx10 ENSMUSG00000095738 U2surp Gm28424 Map4 Oxsr1 Gm34425 Lztfl1 Tasl Acsl4 Mettl21c Wdr75 Mob4
Cflar ENSMUSG00000102140 Capn10 Dusp12 Gm26620 Fcgr2b Ppox Drc8 Map3k5 Rwdd1 Mfsd4b3-ps Fig4 Ak9 Snx3 Ddx21 Gm47257 Ctnna3 Slx9 Atp5f1d Tmcc3 5730420D15Rik Gm15663 Tspan8 Arhgap9 ENSMUSG00000040195
Cd63 Pes1 Hus1 Vrk2 Sec24a Sar1b Iba57 Elac2 Zkscan6 Gas7 Snord118 Wrap53 ENSMUSG00000109715 Rpl23a ENSMUSG00000065676 Ift20 Tnfaip1 Rab11fip4os1 5730455P16Rik ENSMUSG00000064856 Mmp28 Gm11534 Mrpl45 Nkiras2 Hrob
Asb16 Gpatch8 Nmt1 Ddx42 Ccdc47 ENSMUSG00000086733 Ubald2 Syngr2 Gm20708 Birc5 Rab10os Gm48075 F730043M19Rik Prorp Mgat2 Rpl36al Dnaaf2 Vti1b Zfyve26 ENSMUSG00000113249 Cipc Psmc1 Hsp90aa1 Tecpr2 Cinp
Klf6 Tbce Zkscan8 H4c4 Gmds ENSMUSG00000113965 Gcnt2 Gm34084 Sema4d Syk Cltb Ctsl Zfp729b Zfp738 Scamp1 Gm807 Gm41043 Srek1 Ppwd1 Cenpk ENSMUSG00000114307 Gm38397 Nnt ENSMUSG00000116207 Gng2
Lrmda Selenok Arhgap22 Tep1 Gm26782 Gm16617 Chd8 Gm43766 Gm8894 Ipo4 Wdfy2 Mir8098 Nudt18 Lcp1 Uchl3 ENSMUSG00000088971 Cln5 Brix1 Rad1 Zfp622 Pabpc1 Eif3h Tmem71 Them6 Zc3h3
Xpnpep3 St13 Xrcc6 Desi1 Ncaph2 Lmf2 ENSMUSG00000100084 Tfcp2 Atg101 Litaf Gm15868 Prodh Rubcn Eaf2 Golgb1 Tmem39a Usf3 Tfg Hemk2 Ltn1 Cct8 B130034C11Rik Vps26c Srrm2 Mlst8
Mettl26 Zfand3 Bag6 H2-T10 ENSMUSG00000092277 Ticam1 Gpr108 Man2a1 Hnrnpll Mtpap Mir1893 Gm28529 Pik3c3 Mir6361 Etf1 Matr3 Ptpn2 Acaa2 ENSMUSG00000088689 Gm23119 Timm21 Fbxo15 Pcx Rbm14 Gm21992
Pola2 Arl2 Stx5a Ms4a12 Kif20b Mms19 Wbp1l Nt5c2 Vim Dph7 Dnlz ENSMUSG00000086779 Rabgap1 Zbtb26 Gm25081 Arl6ip6 Cytip Dnajc10 P2rx3 Dgkz 2810002D19Rik Ttc17 Gm10801 Gm10800 D330050G23Rik
Gm25857 Mfap1b Wdr76 Mfap1a Atp8b4 Usp8 Chchd5 Ckap2l Gm14023 Vps16 Pced1a Pcna ENSMUSG00000087377 Cstdc2 Fam110a Snhg17 Dhx35 Trp53rka Pfdn4 Gm16796 Rgs19 Sirpd Cp Ankrd50 ENSMUSG00000069011
Ash1l Dap3 Ilf2 Pogz Zfp687 Vps72 Arnt Txnip ENSMUSG00000087610 Pex11b Gm42957 Prkab2 Lamtor5 Extl2 Slc30a7 Gm29736 Lamtor3 Gm43689 Cryz Tyw3 Ccnc Usp45 Casp8ap2 Aptx Pigo
Stra6l Zfp189 Mrpl50 Caap1 Mier1 Dnai4 Tal1 Rad54l Hivep3 Zfp69 Akirin1 Ak2 Bsdc1 Wasf2 Paqr7 Tmco4 Hgf Orc5 6030443J06Rik Gm43611 Dnajb6 ENSMUSG00000053121 Zfp512 Rab28 Bod1l
Sgcb Gm43799 Polr2b Noa1 Cdkl2 Gm42602 Gm42601 Arhgap24 Hsd17b11 Tmed5 Ccdc18 Hscb Gltp 4930515G01Rik Rbm19 Hcar2 Lrwd1 Alkbh4 Srrt Spacdr Ptcd1 Cpsf4 Lnx2 Polr1d Snd1
Nup205 Zyx ENSMUSG00000081872 Kbtbd2 ENSMUSG00000108080 Mad2l1 Rmnd5a Chmp3 ENSMUSG00000107406 Immt Gm44771 ENSMUSG00000108371 Tgoln1 Dguok Ruvbl1 Ccdc174 Gm44712 Rbsn Bhlhe40 0610040F04Rik Bid Gm20531 Ptpn6 Zfp446 Fbxo46
Opa3 Arhgef1 Coq8b Psenen U2af1l4 Gm49396 Cox6b1 Cebpg Josd2 Nipa2 ENSMUSG00000087178 Arpin Tlnrd1 Gm44995 ENSMUSG00000109171 Arap1 Rrm1 Rpl27a Uqcrc2 Gm45112 AI467606 Zfp747 Bag3 2310057M21Rik 9430038I01Rik
Ifitm2 Gm45717 Gtf2e2 ENSMUSG00000049476 Dctn6 Pcm1 Ufsp2 Cfap96 Slc25a42 Ifi30 ENSMUSG00000110575 Pik3r2 ENSMUSG00000100691 Arrdc2 Ccdc124 Asf1b Gm10644 Mir8111 ENSMUSG00000003812 Prdx2 Thsd8 Pdp2 Fhod1 Terf2 Mir7075
Klhdc4 ENSMUSG00000077421 Tcf25 Birc2 Fdx2 Gm49373 Septin7 Gramd1b Hyou1 ENSMUSG00000111082 Gm47175 Rpl4 Zwilch Snapc5 Rab11a Ttk Cyb5r4 Amotl2 Hemk1 Slc25a38 Wdr45 Gm45208 Gripap1 Utp14a Rpl10
Gm38342 Dst Cnnm4 Unc50 Coa5 Gm37347 Sf3b1 Kctd18 Klf7 Creb1 Gm29358 Cops8 Asb1 Gpr35 Cyb5r1 Gm28556 Prdx6 Gm16548 Mpz Sdhc Gm37542 Mtarc2 Cnksr3 Ulbp1 Ust
Bclaf1 ENSMUSG00000069713 Med23 Zwint Mcm3ap Ybey Ube2g2 Abhd17a Ric8b Lta4h ENSMUSG00000093404 Dyrk2 Rab5b Ewsr1 Rhbdd3 Eldr ENSMUSG00000068314 Phykpl Hspa4 Carinh Alkbh5 Adprm Sco1 Pik3r6 Ndel1
Pfn1 Rpain Nup88 ENSMUSG00000088913 Unc119 Ccl4 Nme2 Spop Phb1 Zfp652 Rpl19 Med1 Med24 Cnp Brca1 Rdm1 ENSMUSG00000065767 ENSMUSG00000065944 G6pc3 Cd300ld3 Fdxr Etv1 Dnajb9 Mir5627 ENSMUSG00000064489
Rps29 ENSMUSG00000099021 ENSMUSG00000105788 ENSMUSG00000106279 Arid4a 3110056K07Rik Pals1 Riox1 Gm26571 Dlst Nek9 Yy1 Gm34220 Ppp2r5c Gm19605 Eif5 Inhba H4c11 Slc35b3 ENSMUSG00000096932 Hivep1 Nol7 Higd2a Nop16 Uimc1
Mctp1 9330111N05Rik Gm4211 Arsb Gm47210 Smn1 Rad17 ENSMUSG00000052293 ENSMUSG00000078941 Cd180 Trappc13 Trim23 Shld3 Dimt1 Depdc1b ENSMUSG00000090358 Gm15287 ENSMUSG00000114536 Ccno Arl15 Slc4a7 Kat6b Phf7 Ankrd28 Ncoa4
Gm18811 Dlgap5 Ap5m1 Exoc5 Naa30 Ttc5 Mettl3 Ajuba Psmb5 Gmpr2 Nedd8 Sap18 Mir3077 Ebpl Gm37820 Hmbox1 Ints9 Polr3d Mir320 Itm2b Gpalpp1 Nufip1 Ptger4 Nipbl Il7r
Dap Dscc1 Gm9920 Derl1 Naprt Adsl Tob2 Gm49476 4930578M01Rik ENSMUSG00000085048 Trmt2a Senp2 Fam43a Wdr53 Fbxo45 Parp14 Gm49599 Polq Rabl3 Gtf2e1 Dzip3 4930453N24Rik Chmp2b Tmem242 Agpat4
Wtap Clcn7 Stub1 Rpl10a Gm49889 H2-K1 H2-Q4 Clic5 Nfkbie Pex39 Gm20540 Kat2b Gtf2f1 ENSMUSG00000109739 Dennd1c ENSMUSG00000073374 Tgif1 Srd5a2 Cox7a2l Riok3 Trappc8 Rmp24 Fam13b Brd8 Kif20a
Hspa9 Paip2 Gm50163 ENSMUSG00000080529 ENSMUSG00000065145 Rps14 Haus1 Atp5f1a Dpp3 Wdr74 Uqcc3 ENSMUSG00000118100 A430093F15Rik Patl1 Rfx3 9130016M20Rik Tnks2 Tm9sf3 Hif1an Slf2 Stn1 Dusp5 Mrc1 Etl4 Surf6
Adamts13 Dync2i2 Lrsam1 ENSMUSG00000087187 ENSMUSG00000054181 Nostrin Ssrp1 Madd Cd82 Thbs1 Gm13986 Ndufaf1 Zscan29 Mcm8 Trmt6 Scrt2 Serinc3 Ddx27 Rae1 Dido1 Ppdpf Pex2 ENSMUSG00000088004 Armc1 Acad9
5031434O11Rik Setd7 ENSMUSG00000104166 Selenot 6430573P05Rik Lmna Lamtor2 S100a11 Pip5k1a Lysmd1 Scnm1 Prune1 Mindy1 Gm15444 ENSMUSG00000106431 Csde1 Gm43149 ENSMUSG00000074344 Gm43435 Aimp1 Tbck Zranb2 ENSMUSG00000105834 Rmdn1 Nol6
Dcaf10 Alg2 Sec61b Tex10 Txn1 Tle1 C630043F03Rik Orc1 Prpf38a Eps15 Ttc39aos1 Kif2c Thrap3 Ago3 Nr0b2 Srrm1 Micos10 Pramel12 Tardbp A430005L14Rik Rer1 Morn1 Cdk11b Gm16023 Cldn12
ENSMUSG00000106269 5031425E22Rik ENSMUSG00000054116 Cenpa Prr14l ENSMUSG00000105459 Usp46 Uba6 Anxa3 Rpl5 Idua Pgam5 Usp30 P2rx7 Zfp11 Psph Cct6a Nsun5 Ap1s1 Gm43378 ENSMUSG00000097287 Eif2ak1 Atp5mf Zkscan5 Gpr85
Ing3 Wasl Zfp800 Irf5 Ift56 Tbxas1 Rny3 Gars1 Lancl2 Mir8112 Mrpl53 ENSMUSG00000087578 Tia1 Sec61a1 Gm44430 Aldh1l1 ENSMUSG00000088699 Trnt1 Phb2 Emg1 Gm44958 Irag2 Tmem150b Rps5 Zbtb45
Mzf1 Zfp111 Zfp574 Lipe Plekhg2 Zfp36 Mrps12 Sars2 Hnrnpl Hcst Nfkbid Irf3 Bcl2l12 Gm45713 Flt3l Rccd1 Ramac Stard5 Gm16638 Crebzf Gm44545 Trim6 Gvin1 Mical2 Copb1
Dcun1d3 Mettl9 Aldoa Maz Fbrs Zfp629 Setd1a Abraxas2 Sirt3 Psmd13 Taldo1 Chid1 LTO1 Bc1 Gm10060 Erlin2 Rab11fip1 Gm45479 Tma16 Ndufa13 Colgalt1 Mir27a Mir24-2 Mir23a Gm26532
Mir3074-2 Lonp2 Atxn1l Piezo1 Ankrd11 Cog2 Keap1 ENSMUSG00000111167 Arhgef12 Hinfp Rps25 Trappc4 Jaml Pafah1b2 Pts Gm47077 Fdxacb1 Cfap68 Snx33 Ubl7 Mtfmt Ccnb2 Cdc50a 4930429F24Rik Ctsh
Atr 1700065D16Rik Xrn1 ENSMUSG00000097777 Poc1a Naa80 Kif9 Klhl18 Sacm1l Praf2 Was Usp9x Zbtb33 Mcts1 Ikbkg Sh3bgrl Tasl2 Zmat1 Gprasp1 Armcx5 Slc25a53 Apex2 Sat1 Sh3kbp1 Ptpn18
ENSMUSG00000100280 Neurl3 1700066B17Rik Carf Gm28981 Farsb Mir8096 Inpp5d Hjurp Per2 Dbi 3110009E18Rik Gm37510 Rbbp5 6030442K20Rik Shisa4 ENSMUSG00000079138 Rgsl1 Tor1aip2 Gm37802 Tiprl Pex19 Tagln2 4933439K11Rik Desi2
Tatdn3 Nsl1 Batf3 Traf3ip3 Mthfd1l Septin10 Sowahc Vps26a Rrp1 Rexo1 ENSMUSG00000090230 Nopchap1 Appl2 Slc17a8 Bbs10 Lyz2 Naca Rbms2 Myl6 Nf2 Tbrg4 Fbxo48 Prorsd1 ENSMUSG00000085165 Mtif2
Gm12094 Dock2 Mat2b Ttc1 Rack1 Mgat1 Cnot6 Atox1 Shmt1 Dhrs7b Stx8 Cfap52 Haspin Ywhae Ankrd13b Dhrs13 Dhrs13os Rhot1 Ppm1d Hoxb4 Kpnb1 Snora21 Rpl23 Atxn7l3 Pecam1
Cdc42ep4 Gprc5c Cd300c2 Mrpl58 Recql5 Sap30bp Eif4a3 Actg1 ENSMUSG00000093264 Mir6935 Alyref Anapc11 Sf3b6 Bzw2 Ankmy2 Pnpla8 Gm47096 Heatr5a Ppp2r3c Brms1l Mnat1 Hif1a Ptgr2 Batf ENSMUSG00000097160
Evl Psma2 Mrpl32 Zkscan3 H4c9 H3c1 Psmg4 Zfp748 9430065F17Rik Zfp366 Pik3r1 Zswim6 Setd9-ps Ankrd55 Ndufs4 Saysd1 Samd8 Gm26660 Ghitm Ktn1 Tmem260 Tlr11 Zfp219 Gm49086 Rab2b
Lrp10 Haus4 ENSMUSG00000072492 Dhrs4 Rabggta Elp3 Adra1a Lrrc63 Lmbrd2 Skp2 Laptm4b 9430069I07Rik Gm37947 Gsdmd Tonsl Eif3l Ccdc134 Plxnb2 Abcd2 Gxylt1 Twf1 Ccnt1 ENSMUSG00000091050 Lmbr1l Sp1
Prm1 Rsl1d1 2610020C07Rik Dnm1l Lztr1 4632428C04Rik ENSMUSG00000086324 4932412D23Rik Cip2a Gabpa Atp5pf Usp16 Mir6367 Ifngr2 Gpr31a Sft2d1 4930506C21Rik Gm49987 Zfp51 Gm49691 Msrb1 Hmga1 Gm49774 ENSMUSG00000117050 Btbd9
Gm50240 Rab11b ENSMUSG00000090952 Ddx39b Flot1 Slc25a27 Cyp39a1 ENSMUSG00000089849 Mrps10 Taf8 Nfya Ralbp1 ENSMUSG00000117335 Socs5 4833418N02Rik Ercc3 Gm23205 Arhgap26 Ap3s1 Atg12 ENSMUSG00000086600 Lmnb1 Mex3c Mrpl11 Sipa1
Trmt112 Tmem179b Hnrnpul2 Ms4a19 Lpxn D030056L22Rik Anxa1 Apba1 Atad1 Sorbs1 ENSMUSG00000097636 Gm50394 Ccdc186 4930447M23Rik Tor4a Traf2 Notch1 Cfap77 Gle1 Fbxw2 ENSMUSG00000086603 Galnt3 Gm28638 Pex16 Eif3m
Arl14ep Slc28a2 Cops2 Ciao1 Tmem127 AI847159 Il1b Polr3f Dzank1 Hck Pigu Blcap 0610039K10Rik Ywhab Stk4 Gid8 Gm37647 4930577N17Rik Serpini1 Tmem154 Entrep3 ENSMUSG00000086718 Zbtb7b Ensa ENSMUSG00000106383
Tars2 Rprd2 H3c15 Gm42743 H2bc18 Gstm1 Clcc1 Slc35a3 Gclm Trmt10a Mttp 2410004B18Rik Dnajb4 Zzz3 Pip4p2 Ndufb6 Ube2r2 Clta Rnf20 Inip Dennd4c Focad Cdkn2a Ttc39a Spata6
Prdx1 Dmap1 Ipo13 Med8 Szt2 Ppih Mtf1 Rbbp4 Zbtb8os Phactr4 Ptafr Mir700 Tmem82 Dnajc16 Ubiad1 9430015G10Rik Pex1 Rbm48 Krit1 Ankib1 Armc10 Fbxl13 Srpk2 Snhg26 Cdk5
1700096K18Rik Ppp1cb Uvssa Tmem129 Tacc3 Htt Tmem128 Wdr1 Gm42983 Tlr6 Rfc1 Cep135 G3bp2 Cxcl10 Pigg Gm43081 Chfr ENSMUSG00000104705 Myo1h Srsf9 Rplp0 Taok3 Rfc5 ENSMUSG00000086075 Gusb
Asl Zcwpw1 Rpl21 Pon2 2210408F21Rik Gm13852 Cyren Mtpn Lrrc61 Gpnmb Tnip3 Krcc1 Capg Gm43936 Rab7 Eogt Arpc4 Vgll4 Mkrn2 H1f8 Itfg2 Klra2 Lockd Wbp11 Fgfr1op2
Ints13 Mrps35 Ndufa3 Pira12 Ccdc9 Sympk Foxa3 Ercc1 Pvr ENSMUSG00000090075 Plaur Egln2 Zfp780b Gm44702 Psmd8 Zfp382 Tbcb Polr2i Atf5 ENSMUSG00000074141 Nup62 Ap2a1 ENSMUSG00000076036 ENSMUSG00000109602 Gm44686
Det1 ENSMUSG00000108791 ENSMUSG00000108757 Hikeshi Tsku ENSMUSG00000081911 Taf10 Tead1 Igsf6 Cog7 Gm44987 Nfatc2ip Cdipt Cdiptos Prr14 Nsmce4a Edrf1 Echs1 Erich1 ENSMUSG00000074461 Brf2 Fbxo8 Cep44 Zfp868 Zfp869
Tssk6 Kxd1 Tmem184c Gab1 ENSMUSG00000109587 Tecr D8Ertd738e Trmt1 Nacc1 Tnpo2 N4bp1 Polr2c Gfod2 Nutf2 ENSMUSG00000110586 Ddx19a Maf Dnmt1 Gm27201 Siae Spa17 ENSMUSG00000111504 Il10ra Pcsk7 Rnf214
Alg9 Gm47271 ENSMUSG00000052143 Aagab Iqch Tent5a Zfp949 Gm26461 4930524O08Rik Gm17944 Msl2 Uba5 Acad11 Ifrd2 Gm16343 Mon1a Cul4b Rap2c Mmgt1 Prkx 5530601H04Rik 2810403D21Rik Diaph2 Rpl36a Gm8199
Eif2s3y Uty Tmem14a Lmbrd1 Imp4 Vma22 Stat1 Hibch Osgepl1 Aamp Pnkd Rnf25 Stk36 Rhbdd1 Mir6353 Psmd1 Gm37447 Tsn Nifk Ubxn4 Pfkfb2 Gm29427 Rassf5 Fam72a Elk4
Ipo9 Ddx59 9230116N13Rik Dennd1b A830008E24Rik Sell Nme7 Blzf1 Tmco1 Slamf7 Degs1 Taf1a Ppp2r5a Ltv1 Adgrg6 ENSMUSG00000111888 Mir6905 Wasf1 Cdc40 Sec63 Serinc1 Ccdc138 Psap Slc25a16 Herc4
Sumo3 Trpm2 Icosl Rnf126 Med16 ENSMUSG00000095023 Slc39a3 Nfyb Tcp11l2 Igf1 Gm38289 Gm36208 Usp15 ENSMUSG00000099088 Gm4129 Cdk4 R3hdm2 ENSMUSG00000087163 Ykt6 Upp1 B3gnt2 Spdl1 Gm25296 Jade2 Pdlim4
Sh3bp5l Zfp672 Cops3 Gid4 Atpaf2 Zswim7 Ttc19 Per1 Kcnab3 Eif4a1 Tnfsf13 Psmb6 Mnt Inpp5k Gosr1 Lyrm9 Nos2 Bcas3 Med13 Gm11537 ENSMUSG00000081249 Sp2 Gm22059 Gm12359 Casc3
Dnajc7 Hspb9 Ubtf Dcakd Strada Psmd12 Kcnj2 Unk ENSMUSG00000086929 Tbcd Dnmt3aos Matn3 Slc66a3 Kidins220 ENSMUSG00000113774 Cbll1 Hbp1 Agmo Strn3 Mettl28 Srp54a ENSMUSG00000099250 ENSMUSG00000105145 ENSMUSG00000105398 S2bpcox16
Synj2bp Gm17191 ENSMUSG00000091947 Zfyve1 Rbm25 Ylpm1 Ttc8 Gm48381 Golga5 ENSMUSG00000097081 ENSMUSG00000113926 ENSMUSG00000106325 Lyst Yae1d1 Gm48778 H2bc9 H2bc8 H2ac8 ENSMUSG00000104771 ENSMUSG00000100760 ENSMUSG00000100932 Gm47732 Mcur1 Rgs14 Ddx41
ENSMUSG00000114633 Tut7 ENSMUSG00000114354 Ctla2b Gm49392 ENSMUSG00000102282 Cdc14b Arb2a Zcchc9 Mrps30 ENSMUSG00000097411 Fhit ENSMUSG00000084940 Hesx1 ENSMUSG00000114553 Glt8d1 Spcs1 Tox4 Ska3 Mrpl57 Rcbtb1 Mipep Mipepos ENSMUSG00000099039 Fdft1
Obi1 ENSMUSG00000088802 Stk24 Wdr70 Trio Polr2k Gm49077 ENSMUSG00000115230 Taf2 Deptor Ago2 4933427E11Rik Jrk Atf4 Prkag1 Tarbp2 Atf7 Zfp385a Clec16a Marf1 Thap7 Gm49785 Eif2b5 Opa1 Rnf168
Heg1 Ccdc14 Hspbap1 Gsk3b Igsf11 Naa50 Ift57 Rpl24 Gm28037 Senp7 Hspa13 Gm49704 Cryzl1 Zbtb21 B230307C23Rik ENSMUSG00000097874 Synj2 Gm5165 Zfp160 Def6 ENSMUSG00000117575 Gm50019 Cyp4f41-ps Zfp472 Kifc1
Abhd16a Aif1 Nrm H2-M3 Slc35b2 Vegfa Srf Tomm6 Tomm6os Micos13 Rfx2 Slc25a23 Washc1 Cebpz Ndufaf7 Ttc7 Msh6 Gm6225 Zfp438 Ss18 Dctn4 Hmgxb3 Csnk1a1 Oacyl Cxxc1
Mbd1 Smad7 Gm20544 4930445N18Rik Sart1 Men1 Map4k2 Sf1 ENSMUSG00000079467 Ppp1r14b Gm50346 ENSMUSG00000101264 Gm45116 Zfp91 Gm44505 Ostf1 Nmrk1 Ifit2 Smc3 Gm50402 Acsl5 Cacul1 ENSMUSG00000092655 Eif3a Gm13261
Snhg7os Med22 Spaca9 Med27 ENSMUSG00000075416 Rc3h2 Stam2 Slc25a12 Phf21a Slc35c1 Dph6 Gm13972 Rad51 Shc4 Stk35 Ndufaf5 Esf1 Nsfl1c Mir695 Mmp24os1 Tti1 Rprd1b Sys1 ENSMUSG00000085129 Adnp
Ppp1r3d Fam217b Psma7 Ss18l1 Mrgbp Rtel1 Zc2hc1a Gm23592 Snx16 Mfsd8 Abhd18 Gm2011 Lekr1 ENSMUSG00000074513 Ubqln4 Il6ra Gm42809 Mrps21 C920021L13Rik Sf3b4 ENSMUSG00000097204 Gm20628 Gm43121 Atp1a1 Lrig2
ENSMUSG00000105659 Dram2 Cept1 Rbm15 Gnai3 Arln 4933405D12Rik Snora24 ENSMUSG00000104960 Ank2 Tet2 Gm42567 Pkn2 Gm43646 Lrriq3 Fpgt Wls 4930480G23Rik Mms22l Slc35a1 Ubap1 Stoml2 Trim14 Gm16731 Tbc1d2
Slc31a2 Slc31a1 Fkbp15 Gm13282 Plaa Oma1 Czib Nrdc Gpbp1l1 Nasp Btbd19 Ppcs Zmynd12 Macf1 Dnali1 Snip1 ENSMUSG00000081647 Hmgcl Eloa ENSMUSG00000059291 Zfp46 Cdc42 Usp48 Fbxo42 Miip
Fv1 Pex14 Spsb1 Park7 Tprg1l Pex10 Faap20 Atad3a Atad3aos Sema3c Ost4 Gm43809 Slc75a1 Trmt44 Acox3 Med28 Gm43237 Scfd2 Dck Gm9958 Thap6 Rchy1 Scarb2 Coro1c Gm42913
Rpl6 Gm26205 Rnf34 Ccdc62 Ubc Gm10382 Septin14 Nipsnap2 Tyw1 Fbxo24 Rac1 Rnf6 Pot1a Calu Ahcyl2 Chchd3 Znrf2 Gm44202 Hk2 ENSMUSG00000079511 Ccdc142 Dctn1 Mthfd2 Gm43890 Timcc
Hrh1 Dcp1b Clec4a4 C1ra ENSMUSG00000101191 Clec7a Gm17088 ENSMUSG00000082691 Resf1 Leng1 Zfp110 Selenow C5ar2 Relb Zfp108 ENSMUSG00000108592 Rps16 1700020L13Rik Wdr62 Tmem147 Tmem147os Uba2 Uri1 Etfb Etfbl
Dbp ENSMUSG00000003271 Tubgcp5 Asb7 Lins1 Mrps11 Mrpl46 Sec11a ENSMUSG00000085080 Ccdc90b Pcf11 Emsy ENSMUSG00000110301 Smpd1 Arfip2 ENSMUSG00000089847 Gm45799 Wee1 Gm44777 Kctd13 Mylpf Tbc1d10b Zfp768 Fbxl19 Inpp5f
Gm44624 Lrrc27 Stk32c Gm45328 Mtg1 Phrf1 Tnfrsf26 Dhcr7 Pnpla6 ENSMUSG00000087876 Kat6a Ppp1r3b Gm45469 Eri1 Gm38414 Aga Hmgb2 Gmip Babam1 Large1 Tom1 Gm45822 Anapc10 Abce1 Tbc1d9
Yju2b Aktip Rpgrip1l Fto Nudt21 Ogfod1 Cnot1 Tradd Fbxl8 Mon1b Gm15655 Taf1c Def8 Disc1 Coa6 Mre11a Ankrd49 Gm47154 Zfp266 Fbxl12os Gm48069 Eif3g Raver1 ENSMUSG00000086016 ENSMUSG00000111497
Tbrg1 Nlrx1 Gm47230 Map2k5 Ints14 Clpx Zfp609 Atosa Ube3d Syncrip Armc8 Topbp1 Traip Gm20661 Prss50 Xirp1 Rpl14 5830454E08Rik Ppp2r3d Ddx3x Slc25a5 Rpl39 Nkap Fmr1 ENSMUSG00000098736
Vma21 Bcap31 Abcd1 Cox7b Nxt2 Phka2 Ap1s2 Tceanc Tram1 Mir5103 ENSMUSG00000102336 Rpl31 Slc9a2 Ercc5 Nab1 Ino80d Ino80dos ENSMUSG00000093956 Cyp27a1 Dnpep Speg Agfg1 ENSMUSG00000093782 ENSMUSG00000101662 Btg2
ENSMUSG00000097113 Gm34816 Smg7 Glul Teddm2 Mir8114 Pigc Gm38304 Pou2f1 Gm26665 Gm10522 Fcgr3 Slamf6 Exo1 ENSMUSG00000102234 Hhat A330023F24Rik Gm16897 Pde7b Trmt11 Gm47693 ENSMUSG00000065870 Snord3a Zbtb24 Msl3l2
Tbc1d32 Hk1 Hk1os Ado Arhgap45 Gna15 Nedd1 Cep83 Cep83os Dusp6 Cep290 Tmtc3 Osbpl8 Tph2 Rab21 Mdm2 Gm35696 Tsfm Ikzf4 Gm26876 Bloc1s1 ENSMUSG00000087111 Thoc5 Nudcd3 A730071L15Rik
Snora9 Snhg15 Spred2 Sertad2 Rars1 Gm12148 Havcr2 Lyrm7 Tnip1 Cnot8 Mrpl22 Trim17 H2ac25 H2bc26 ENSMUSG00000106175 Srebf1 Tmem11 Map2k3os Aldh3a2 Ulk2 Derl2 Mis12 Mybbp1a ENSMUSG00000024205 Taok1
AA465934 Rad51c Tex14 Zfp652os Cbx1 Gm11592 Psmb3 Pip4k2b Mir8102 Pgap3 Naglu Psmc3ip Coa3 Cntd1 Rnd2 Tmem106a Tex2 Ttyh2 Kctd2 Atp5pd Tmem94 Trim65 Cyth1 Cant1 Oxld1
Ccdc137 Sirt7 Mir6936 Aspscr1 ENSMUSG00000113669 ENSMUSG00000112865 Hectd1 Tmx1 Wdr89 Isca2 Npc2 Dync1h1 Gm35558 Ighv8-6 Pfkp ENSMUSG00000082396 ENSMUSG00000113216 ENSMUSG00000112983 Jarid2 Fgd3 Secisbp2 Isca1 ENSMUSG00000089875 Zfp712 ENSMUSG00000114516
Erap1 Ap3b1 Gm9776 Iqgap2 Ptcd2 Mrps27 ENSMUSG00000098836 ENSMUSG00000099323 Mir1904 Pelo Gm48857 Ppif ENSMUSG00000104183 Gnl3 Glud1 Shld2 Lgals3 Osgep Apex1 Slc39a2 Or10g1b Mtmr6 Kpna3 Mir6541 Bnip3l
Kctd9 Cdca2 Gm49293 Acod1 Fbxl3 Mbnl2 Tm9sf2 ENSMUSG00000085615 ENSMUSG00000087221 Ttc33 ENSMUSG00000087532 Zfp706 Azin1 Trib1 Cpsf1 C030006K11Rik Lgals1 Pla2g6 Gm22818 Creld2 Alg12 Pim3 Lrrk2 Zcrb1 Pphln1
Scaf11 Tuba1a Gm49450 Dazap2 ENSMUSG00000097093 Espl1 Gm49479 Cpped1 A930007A09Rik Mpv17l Pdxdc1 Tra2b Etv5 Dnajb11 Tbccd1 Bcl6 Gm37419 Ubxn7 Slc49a4 Pla1a Adprh Alcam Filip1l Rwdd2b Bach1
A930006K02Rik Gm49625 Son Gm49725 Dop1b Get1 Fam120b Tbp Gm7072 Zfp13 Elob Amdhd2 E4f1 Rhot2 Uqcc2 Gm36199 Brd2 Tnf Atp6v1g2 Nfkbil1 Dhx16 ENSMUSG00000092374 Rrp36 Rab12 Myl12b
Lbh Fbxo11 Arhgap12 Ctnna1 Tmco6 Nr3c1 Gm31019 Csf1r 1810055G02Rik Gm36608 Aldh3b1 Rbm4b Rbm4 ENSMUSG00000117959 Drap1 AI837181 Mus81 Map3k11 Pcnx3 Sac3d1 Gpr137 Bad Mark2 Asrgl1 ENSMUSG00000024658
ENSMUSG00000100529 Gda Hps1 Gm16244 Sfxn3 Kazald1 Nolc1 Tcf7l2 Grk5 Msrb2 Enkur Thnsl1 Gm38383 Paxx Inpp5e ENSMUSG00000084143 Rpl12 Mapkap1 Cntrl Gm13481 Rnd3 Tanc1 Phospho2 Cfap210 Dync1i2
Calcrl Ctnnd1 Ube2l6 ENSMUSG00000085261 ENSMUSG00000085417 Caprin1 Bmf Knstrn Rpap1 Ccndbp1 Sord Dut Mertk Sirpa Itpa Cds2 Tmx4 Nxt1 Pdrg1 Raly Acss2 Cep250 Cpne1 Rbm12 Gm28036
Gm14221 Fitm2 ENSMUSG00000053353 Gm14302 Gm20458 Ube2c ENSMUSG00000086453 Rnf114 Spata2 Rbis ENSMUSG00000048106 Ndufb5 Mrpl47 Ccna2 ENSMUSG00000104241 Mbnl1 Tiparp Mfsd1 Gm26771 Fcrl5 Rusc1 Cks1b Shc1 Pbxip1 Mrpl9
Oaz3 Cers2 ENSMUSG00000093424 Chd1l Gm43075 Wars2 Prpf38b Dph5 A930005H10Rik Alg14 Tifa Znhit6 Plekhf2 Pdp1 ENSMUSG00000087049 Aco1 Rigi Tzmp1 Topors Ccdc107 Rmrp Ptbp3 ENSMUSG00000046145 Cdk5rap2 Kdm4c
ENSMUSG00000085482 Cpt2 Stil Mknk1 Mast2 Mutyh Toe1 Cdc20 Cdca8 Airim Tmem234 Eif3i Snora16a ENSMUSG00000105911 Gm13033 Fgr Gpatch3 Cep85 Lypla2 Ddost Mrto4 Emc1 Aldh4a1 Necap2 Spen
Camta1 Kcnab2 2900005J15Rik Atraid Fosl2 Nelfa Slc2a9 Ncapg 1600023N17Rik Tlr1 Smim14 Gm43552 ENSMUSG00000107195 Stap1 5430416N02Rik ENSMUSG00000098711 ENSMUSG00000098793 Gm42690 Coq2 Rps15a-ps5 Ep400 Grk3 Git2 Bicdl1 Med13l
Sh2b3 Anapc5 Gm42651 Vps37b ENSMUSG00000106261 Gm32585 Lat2 Bud23 Dnajc30 Gm42533 Ufsp1 Mir8116 ENSMUSG00000029720 Lrch4 Zscan21 Dnaaf5 Cox19 Gm42424 Lmtk2 Trrap Pan3 Zc3hc1 Klhdc10 Exoc4 Akr1b10
Creb3l2 Luc7l2 Cbx3 Creb5 Mrpl35 Mrpl19 Stambp Tprkb Nat8f1 Gm28720 Gmcl1 Gm44036 ENSMUSG00000108185 Shq1 Crbn Sumf1 Tada3 Clec4b1 Clec4e Gm17089 Emp1 Myadm Leng8 D030047H15Rik Leng9
Gm15873 Ap2s1 Vasp Nectin2 Zfp180 Smg9 Irgq Gm53033 Prx Psmc4 ENSMUSG00000077711 1600014C10Rik Napsa Grwd1 ENSMUSG00000110020 Tmem143 Syngr4 Odad1 Cyfip1 Herc2 Gm34121 Fan1 Selenos Gm45081 Gm21057
Ttll13 Ngrn 3110040N11Rik Gm45016 Gm45838 Gm44704 Gm44861 Coa4 Mrpl17 Kdm8 Tufm Il27 Dctpp1 Zfp764 Prss36 Mki67 Rnh1 Tnni2 E230032D23Rik Snapc2 Cdc16 Mcph1 Ash2l Zfp703 Ppp2cb
B430010I23Rik Clcn3 Ocel1 Cherp Hmox1 ENSMUSG00000074228 Dnajb1 Gipc1 Gm27168 Gins3 Cmtm3 Pard6a Acd Dpep2nb Cmtr2 Cotl1 Gm38379 Acsf3 Gm39271 2810013P06Rik Rpl13 ENSMUSG00000064450 Abcb10 Ttc13 Cep295
Zfp426 Ppan Cdkn2d Tmed1 Vps26b Ncapd3 Ube4a Dlat Cul5 Gm16124 Pkm ENSMUSG00000095956 Dennd4a Gm19219 Ppib Snx1 Ca12 Bcl2a1d Gm37560 ENSMUSG00000111258 Nck1 Pccb Atp2c1 Acy1 ENSMUSG00000092915
Mir191 Slc26a6 Elp6 Pdcd6ip Wdr48 Gm2449 Gm24044 Nktr Steep1 Thoc2 A630012P03Rik ENSMUSG00000081004 Abcb7 Phf8 Rpl7 Tram2 Gm28287 ENSMUSG00000101223 Myo1b Gls Nemp2 Gtf3c3 Bzw1 Sumo1 ENSMUSG00000086836
Rpe ENSMUSG00000104497 ENSMUSG00000113973 ENSMUSG00000094834 Armc9 Mterf4 Gm28535 Zranb3 R3hdm1 Dars1 Pigr Ppp1r15b Gm26616 Arl8a Rgl1 Arpc5 Mpc2 Dcaf6 Gm5533 Gm37223 ENSMUSG00000097416 A130010J15Rik Lats1 Gm48614 Arg1
ENSMUSG00000112758 L3mbtl3 Arhgap18 Hint3 Hddc2 Calhm5 Dse LOC100504180 Sgpl1 ENSMUSG00000052426 Gm46234 Arid3a Fam174c 2310011J03Rik Apba3 Cactin BC025920 Gm4799 Dram1 Utp20 Actr6 Cdk17 Gm17745 Gm29684 Btg1
Tbc1d15 ENSMUSG00000112301 Gm4065 Cand1 Lemd3 Mir8104 Dctn2 Mtmr3 Zmat5 Uqcr10 Xbp1 ENSMUSG00000084280 Slc1a4 Ugp2 Usp34 Acyp2 Rnf145 Tom1l2 Drc3 Top3a Gps2 Ctdnep1 Elp5 ENSMUSG00000105100 Bacc1
Zfp3 Blmh Supt6 Sdf2 Myo1d Nle1 Ap2b1 Ddx52 Ska2 Prr11 Mtmr4 Cwc25 Igfbp4 ENSMUSG00000065251 Dusp3 Cfap97d1 Cd300ld Mrpl38 Snhg20 ENSMUSG00000088529 Mir6516 Cbx4 Cenpo Ptrhd1 Fkbp1b
Wdcp Ldah Odc1 Cpsf3 ENSMUSG00000062352 Dus4l Cog5 Baz1a Nfkbia Pnn Dhrs7 Ppp2r5e Exd2 Cox16 Fam161b Coq6 Eif2b2 Jdp2 Irf2bpl Dglucy Atxn3 ENSMUSG00000103898 Ighv1-58 Esyt2 Gm48079
Gm47514 Vps41 Trim27 H4c12 H4c6 H2bc4 1700011B04Rik Snrnp48 Nedd9 Gadd45g B230219D22Rik ENSMUSG00000113257 Zfp367 Gm47513 1810034E14Rik Zfp874b Zfp493 Zfp273 Lpcat1 Arsk Skic3 Cetn3 ENSMUSG00000097793 Hmgcr Tnpo1
Bdp1 ENSMUSG00000114775 Plpp1 Gm10734 ENSMUSG00000114574 ENSMUSG00000114676 1810062O18Rik Usp54 Arhgef3 Actr8 Sh3bp5 Wapl Parp2 Rpph1 ENSMUSG00000115767 ENSMUSG00000040840 Lats2 Fgf9 Ints6 ENSMUSG00000114618 ENSMUSG00000114621 Vwa8 Ggact 4930594M22Rik Dab2
Drosha 6030458C11Rik Gm26766 Atp6v1c1 Ndufb9 Tatdn1 Arc Myh9 Ncf4 Cyth4 Triobp Mrtfa Ep300 Serhl Phf21b Siral2 Tbc1d22a Ano6 Tmem106c Cox14 I730030J21Rik ENSMUSG00000052414 Dnaja3 Crkl Abcf3
Gm15760 Polr2h Rfc4 ENSMUSG00000116733 C730014E05Rik ENSMUSG00000097576 Trmt10c Nit2 ENSMUSG00000097876 Tbc1d23 Dcbld2 ENSMUSG00000086827 Gm9584 Mir155 Mis18a Gm48978 Psmg1 Unc93a2 Gm6553 1700010I14Rik Prdm9 Mrps34 Eme2 Mapk8ip3 Fam234a
ENSMUSG00000118107 Ilrun Mapk14 Gm50336 Stk19-ps1 Gm22589 H2-T23 Tbcc Ubr2 Trem1 Trem3 Adgre4 Mpnd Gm49887 Twsg1 Gm49944 ENSMUSG00000097282 Wdr43 ENSMUSG00000117637 Ypel5 ENSMUSG00000117375 Epas1 Kif5b ENSMUSG00000117519 Rmc1
Mapre2 Gm41693 Diaph1 Arap3 Gm4221 C330018D20Rik Arsi Chmp1b Gm50169 Rnmt Mims1 F830208F22Rik Slc14a1 ENSMUSG00000117888 Rttn Mir6359 Ndufs8 ENSMUSG00000024869 Nudt8 4833408A19Rik Tbc1d10c Ppp1ca Ankrd13d Gm54420 Gm31166
Malat1 Stip1 Otub1 Polr2g Mta2 Or5a3 Carnmt1 Uhrf2 ENSMUSG00000114443 Lipn ENSMUSG00000069554 Hells Frat2 Ubtd1 Dnmbp Scd4 Fbxw4 Atp5f1c Kin Rsu1 Gm13270 Mrpl41 Phpt1 Rabl6 Snora17
Sptan1 Set Zer1 Mrrf Rbm18 Arhgap15 Nr4a2 Wdsub1 ENSMUSG00000086546 Cwc22 Zc3h15 Celf1 Cstpp1 Apip Pdhx Emc4 Fmn1 ENSMUSG00000085448 Fam98b Dnajc17 Zfyve19 Gm28042 ENSMUSG00000087458 Jmjd7 Tubgcp4
Eif3j1 ENSMUSG00000104603 Eid1 Secisbp2l Blvra Zc3h8 Naa20 Cfap61 Id1 E2f1 Trpc4ap Mybl2 Acot8 Zswim3 Ube2v1 Zfp64 Actl6a Rab33b Mir8120 Gask1b Iqgap3 Slc25a44 Adam15 Jtb Rfx5
H2ac21 H2ac20 H2bc21 Gm20632 Gdap2 Wdr3 Mab21l3 Rsbn1 Gm43070 Psma5 ENSMUSG00000085102 Mettl14 Camk2d Nfkb1 Adh5 Gm38006 Odf2l Spata1 Gng5 Pigk Srsf11 Lrrc40 Gm43362 Rab2a Rad54b
1700123M08Rik ENSMUSG00000085027 Manea Mdn1 Rars2 Orc3 4930509K18Rik Hint2 Gne Snapc3 Ift74 Gm12708 Usp1 Coa7 Cc2d1b Gm12743 Cdkn2c Faf1 ENSMUSG00000028698 Ccdc163 Mmachc Dynlt4 Dph2 Gm12862 Foxj3
Frg2f1 Mrps15 Adprs AU040320 Ncdn Sfpq Yars1 S100pbp Gm28872 Gpn2 Capzb Szrd1 Cplane2 Mthfr Mad2l2 Cenps ENSMUSG00000084807 Dnajc11 Acot7 Ski Slc35e2 Cyp51 Phtf2 Tmem60 Hycc1
Abcf2 Nom1 Eif2b4 Snx17 Sh3tc1 Man2b2 Cpeb2 Tbc1d19 Dthd1 C030018K13Rik Slain2 Fryl ENSMUSG00000089809 Hnrnpd Gm43545 Atp5me ENSMUSG00000118523 Pus1 Srrd Hps4 Ficd Spring1 Rnft2 Slc8b1 Tmem116
Psmd9 Gm43661 Kmt5a Aacs Ran ENSMUSG00000106691 Ift22 Epo ENSMUSG00000086873 ENSMUSG00000087248 ENSMUSG00000093344 Zdhhc4 ENSMUSG00000089889 Fam220a Smim10l3 Aimp2 ENSMUSG00000079109 Rpa3 Umad1 Gm45062 Lsm8 ENSMUSG00000106874 Fam3c Bpgm Kdm7a
Gm49041 Tpk1 Zfp467 Tax1bp1 Gm43966 Lsm5 Nt5c3 Tigd2 Hpgds Gm4761 Polr1a Ptcd3 Pole4 Snrpg Gfpt1 Slc6a6 Mrps25 Creld1 Tatdn2 Atg7 Wnk1 Ninj2 Phc1 C3ar1 Lpcat3
Tnfrsf1a 2310001H17Rik Clec1a Smim10l1 H2aj Stk38l Caprin2 Rps9 Hspbp1 Ssc5d ENSMUSG00000098900 ENSMUSG00000110105 Zfp128 Chmp2a Sae1 Qpctl Fosb Ercc2 Trappc6a Bloc1s3 Cic Sertad1 Eid2b Timm50 Kmt2b
Mir3569 ENSMUSG00000108332 Plekhf1 Zfp619 Ldha Tsg101 Gm27252 ENSMUSG00000109383 P2ry6 Snora3 Swap70 Sbf2 Eif4g2 Snord14a Rps13 Zfp553 Srcap 1700008J07Rik Sec23ip Gm44672 Ate1 Acadsb Pwwp2b Rplp2 Tubgcp3
